SIBUTRAMINE
Homo sapiens, DGIdb

Targets (6):
- GNB3 (G protein subunit beta 3): PharmGKB
- CYP3A5 (cytochrome P450 family 3 subfamily A member 5): PharmGKB
- SLC6A2 (solute carrier family 6 member 2): inhibitor; GuideToPharmacology, TEND, TTD, TdgClinicalTrial
- SLC6A4 (solute carrier family 6 member 4): inhibitor; GuideToPharmacology, TEND, TTD, TdgClinicalTrial
- SLC6A3 (solute carrier family 6 member 3): inhibitor; GuideToPharmacology, TdgClinicalTrial
- CYP2B6 (cytochrome P450 family 2 subfamily B member 6): inhibitor; GuideToPharmacology
